# phosphoenolpyruvate carboxykinase (ATP) activity

Organism: Saccharomyces cerevisiae S288C
Source: Gene Ontology annotations
Aspect: molecular function
Evidence codes: IBA biological aspect of ancestor; IDA direct assay; IEA electronic annotation; IMP mutant phenotype; RCA reviewed computational analysis

Catalysis of the reaction: ATP + oxaloacetate = ADP + CO2 + H+ + phosphoenolpyruvate.

Genes annotated directly (1):
- PCK1 (phosphoenolpyruvate carboxykinase PCK1): enables, IDA PMID:16330239; IMP PMID:2689220; IEA; IBA; 1 more

Identifier: GO:0004612
Parent terms: is a phosphoenolpyruvate carboxykinase activity
